polycystic kidney disease 4
Mus musculus, Alliance of Genome Resources disease annotations

A autosomal recessive polycystic kidney disease that has material basis in mutation in the PKD4 gene.

Identifier: DOID:0080212
Synonyms: infantile polycystic kidney disease, type 1; infantile polycystic kidney disease, type I; PKD4; PKHD1; polycystic kidney and hepatic disease 1; polycystic kidney and hepatic disease 1 (autosomal recessive)
Parent terms: is a autosomal recessive polycystic kidney disease
Evidence codes: IEA electronic annotation; TAS traceable author statement

Associated genes (1):
- Pkhd1 (polycystic kidney and hepatic disease 1): implicated, TAS (Pkhd1<em1Mrug>) PMID:30600684 | implicated via orthology, IEA based on PKHD1 (Hsa)
